Organism: Homo sapiens
Source: Harmonizome dataset CORUM Protein Complexes
Set type: protein complex
Association: protein-protein complex associations from curated complexes
Measurement: association by literature curation

Genes (79):
- FAU (FAU ubiquitin like and ribosomal protein S30 fusion)
- RPL10 (ribosomal protein L10)
- RPL10A (ribosomal protein L10a)
- RPL11 (ribosomal protein L11)
- RPL12 (ribosomal protein L12)
- RPL13 (ribosomal protein L13)
- RPL13A (ribosomal protein L13a)
- RPL14 (ribosomal protein L14)
- RPL15 (ribosomal protein L15)
- RPL17 (ribosomal protein L17)
- RPL18 (ribosomal protein L18)
- RPL18A (ribosomal protein L18a)
- RPL19 (ribosomal protein L19)
- RPL21 (ribosomal protein L21)
- RPL22 (ribosomal protein L22)
- RPL23 (ribosomal protein L23)
- RPL23A (ribosomal protein L23a)
- RPL24 (ribosomal protein L24)
- RPL26 (ribosomal protein L26)
- RPL27 (ribosomal protein L27)
- RPL27A (ribosomal protein L27a)
- RPL28 (ribosomal protein L28)
- RPL29 (ribosomal protein L29)
- RPL3 (ribosomal protein L3)
- RPL30 (ribosomal protein L30)
- RPL31 (ribosomal protein L31)
- RPL32 (ribosomal protein L32)
- RPL34 (ribosomal protein L34)
- RPL35 (ribosomal protein L35)
- RPL35A (ribosomal protein L35a)
- RPL36 (ribosomal protein L36)
- RPL36A (ribosomal protein L36a)
- RPL37 (ribosomal protein L37)
- RPL37A (ribosomal protein L37a)
- RPL38 (ribosomal protein L38)
- RPL39 (ribosomal protein L39)
- RPL4 (ribosomal protein L4)
- RPL41 (ribosomal protein L41)
- RPL5 (ribosomal protein L5)
- RPL6 (ribosomal protein L6)
- RPL7 (ribosomal protein L7)
- RPL7A (ribosomal protein L7a)
- RPL8 (ribosomal protein L8)
- RPL9 (ribosomal protein L9)
- RPLP0 (ribosomal protein lateral stalk subunit P0)
- RPLP1 (ribosomal protein lateral stalk subunit P1)
- RPLP2 (ribosomal protein lateral stalk subunit P2)
- RPS10 (ribosomal protein S10)
- RPS11 (ribosomal protein S11)
- RPS12 (ribosomal protein S12)
- RPS13 (ribosomal protein S13)
- RPS14 (ribosomal protein S14)
- RPS15 (ribosomal protein S15)
- RPS15A (ribosomal protein S15a)
- RPS16 (ribosomal protein S16)
- RPS17 (ribosomal protein S17)
- RPS18 (ribosomal protein S18)
- RPS19 (ribosomal protein S19)
- RPS2 (ribosomal protein S2)
- RPS20 (ribosomal protein S20)
- RPS21 (ribosomal protein S21)
- RPS23 (ribosomal protein S23)
- RPS24 (ribosomal protein S24)
- RPS25 (ribosomal protein S25)
- RPS26 (ribosomal protein S26)
- RPS27 (ribosomal protein S27)
- RPS27A (ribosomal protein S27a)
- RPS28 (ribosomal protein S28)
- RPS29 (ribosomal protein S29)
- RPS3 (ribosomal protein S3)
- RPS3A (ribosomal protein S3A)
- RPS4X (ribosomal protein S4 X-linked)
- RPS5 (ribosomal protein S5)
- RPS6 (ribosomal protein S6)
- RPS7 (ribosomal protein S7)
- RPS8 (ribosomal protein S8)
- RPS9 (ribosomal protein S9)
- RPSA (ribosomal protein SA)
- UBA52 (ubiquitin A-52 residue ribosomal protein fusion product 1)

Set: Ribosome, cytoplasmic
Link: http://mips.helmholtz-muenchen.de/genre/proj/corum/complexdetails.html?id=306
